Organism: Danio rerio
Source: Gene Ontology annotations
Aspect: molecular function
Evidence codes: IEA electronic annotation; ISS sequence or structural similarity

Genes annotated directly (1):
- aldh5a1 (aldehyde dehydrogenase 5 family, member A1 (succinate-semialdehyde dehydrogenase)): enables, ISS

Genes annotated directly: enables, IEA (15):
ctbp1l ctbp2a ctbp2l gapdh gapdhs glyr1 gpd1l grhprb idh3g me2 ndufs2 parp1 phgdh sirt2 zgc:136493

Further genes annotated to more specific terms (8):
ehhadh im:6906574 si:dkey-103i16.6 sirt1 sirt3 sirt5 sirt7 uxs1

GO term: NAD binding
Binding to nicotinamide adenine dinucleotide, a coenzyme involved in many redox and biosynthetic reactions; binding may be to either the oxidized form, NAD+, or the reduced form, NADH.
Identifier: GO:0051287
Synonyms: nicotinamide adenine dinucleotide binding
Parent terms: is a adenyl nucleotide binding
Child terms with annotated genes: NAD+ binding (9)
